Organism: Caenorhabditis elegans
Source: WormEnrichr library GO Molecular Function GeneRIF Predicted zscore
Set type: genes predicted for the term from their co-expression with genes already linked to it

Genes (200):
aat-5, abts-3, acy-1, aex-3, amt-3, arcp-1, arrd-17, atln-2, avr-14, bug-1, C03H5.6, C26D10.6, cab-1, cah-6, cal-4, camt-1, cca-1, ccb-1, cccp-1, cdka-1, ceh-18, cest-19, cha-1, che-12, ckr-2,
cla-1, clh-2, clip-1, cpna-5, daf-5, dgk-1, dgk-5, DH11.5, dlk-1, dmsr-1, dmsr-8, dop-2, dop-5, dyc-1, dyn-1, eat-4, egl-10, egl-19, egl-2, egl-8, exp-2, F10E7.9, F20D6.8, F21D12.3, F28E10.1,
F32B5.7, F54G2.1, feh-1, fmil-1, frm-3, frm-8, gar-1, gar-2, gbb-1, gbb-2, gcy-28, gfrl-1, glc-3, glr-5, gnrr-4, gpa-7, gpcp-1, H01G02.3, H10E21.5, H11E01.3, hda-4, hif-1, ida-1, ilcr-1, inx-1,
jip-1, jnk-1, jph-1, K05F1.6, kcc-2, kcnl-1, kin-1, kin-2, kin-29, klp-4, klu-1, lec-3, lev-10, lfi-1, lgc-39, lgc-50, lgc-56, lim-9, lin-14, madd-4, marc-5, mca-2, mca-3, mec-1, mfsd-6,
mgl-2, mgl-3, mpz-1, nca-2, ncx-4, nep-11, nep-2, nep-21, nep-26, nhr-1, nhr-88, nlg-1, nlp-14, npr-2, npr-3, nrsn-1, nrx-1, nssp-70, olrn-1, pde-1, pde-4, pdfr-1, pghm-1, pitp-1, pkc-1,
plc-1, pll-1, prhg-1, ptl-1, qui-1, rab-3, rbf-1, rgs-6, rhgf-1, rimb-1, rpy-1, sad-1, saeg-1, scd-2, seb-3, sem-4, shl-1, sipa-1, slo-1, slo-2, sng-1, snt-1, snt-4, sol-1, spv-1,
sue-1, syd-1, T12A7.2, T13H5.1, T23F2.2, T28D6.4, T28D6.5, tag-180, tax-6, tbc-16, tmc-1, tom-1, tpa-1, trk-1, trp-1, trp-2, twk-17, twk-2, twk-43, tyra-3, ubc-17, unc-1, unc-10, unc-103, unc-104,
unc-13, unc-14, unc-16, unc-17, unc-18, unc-2, unc-31, unc-36, unc-41, unc-43, unc-49, unc-58, unc-64, unc-7, unc-73, unc-77, unc-79, unc-80, unc-82, unc-9, W05H12.1, Y54G2A.26, ZC581.9, zfh-2, ZK265.7

Gene list: cation channel activity (GO:0005261)
